Organism: Rattus norvegicus
Source: Gene Ontology annotations
Aspect: biological process
Evidence codes: IEA electronic annotation; ISO sequence orthology; ISS sequence or structural similarity

Genes annotated directly (3):
- Gas6 (growth arrest specific 6): involved in, ISS; IEA; ISO
- Ptpn2 (protein tyrosine phosphatase, non-receptor type 2): involved in, ISS; ISO
- Rffl (ring finger and FYVE-like domain containing E3 ubiquitin protein ligase): involved in, ISS; ISO

Genes annotated directly: involved in, ISO (23):
H2bcl1, H2bc14, Nol3, Tank, Hist1h2bq, H2bcl2, H2bc6, H2bc27, Gps2, H2bc3, Naip6, Hist1h2bo, H2bc12l1, H2bc21, H2bc18, Adipoq, Traip, Anxa4, Apoa1, Xiap, Nr1h4, H2bc8, H2bc12

Genes annotated directly: acts upstream of or within, ISO (6):
Mir27b, Tjp2, Peli3, Cldn18, Tnfrsf11b, Pias4

Genes annotated directly: acts upstream of, ISO (6):
Dicer1, Mir125b1, Mir125b2, Mir130a, Mir152, Ppp2cb

Genes annotated directly: involved in, IEA; ISO (4):
- Birc7 (baculoviral IAP repeat-containing 7)
- Ccdc3 (coiled-coil domain containing 3)
- F2rl1 (F2R like trypsin receptor 1)
- Tax1bp1 (Tax1 binding protein 1)

GO term: negative regulation of tumor necrosis factor-mediated signaling pathway
Any process that decreases the rate or extent of the tumor necrosis factor-mediated signaling pathway. The tumor necrosis factor-mediated signaling pathway is the series of molecular signals generated as a consequence of tumor necrosis factor binding to a cell surface receptor.
Identifier: GO:0010804
Synonyms: negative regulation of TNF signaling; negative regulation of TNF-mediated signaling pathway; negative regulation of tumor necrosis factor-mediated signalling pathway
Parent terms: is a negative regulation of cytokine-mediated signaling pathway; is a regulation of tumor necrosis factor-mediated signaling pathway
Regulates: negatively regulates tumor necrosis factor-mediated signaling pathway
